# aortic arch

Organism: Danio rerio
Source: ZFIN single-gene phenotypes, by affected structure or process
Aspect: zebrafish anatomy

Artery that is part of the pharyngeal arches.

Genes whose perturbation gives this phenotype (22):
- sars1 (seryl-tRNA synthetase 1): (dilated) sars1<s277/s277>; s843Tg ZDB-PUB-090511-23; (increased diameter) sars1<s277/s277>; s843Tg ZDB-PUB-090511-23
- mat2aa (methionine adenosyltransferase 2Aa): (malformed) s843Tg + MO2-mat2aa ZDB-PUB-150106-4
- wwtr1 (WW domain containing transcription regulator 1): (dysplastic) WT + MO1-wwtr1 ZDB-PUB-151021-16
- cald1b (caldesmon 1b): (morphology) WT + MO1-cald1b ZDB-PUB-081105-18
- crip2 (cysteine rich protein 2): (morphology) WT + MO1-crip2 ZDB-PUB-080306-16
- foxc1a (forkhead box C1a): (decreased amount) foxc1a<ua1017/ua1017> ZDB-PUB-190615-13
- stat4 (signal transducer and activator of transcription 4): (angioblastic mesenchymal cell decreased amount) AB/TU + MO1-stat4 ZDB-PUB-170304-2; (embryonic blood vessel endothelial progenitor cell decreased amount) stat4<zf2070/zf2070> ZDB-PUB-170304-2; (angioblastic mesenchymal cell decreased amount) stat4<zf2070/zf2070> ZDB-PUB-170304-2
- phf21ab (PHD finger protein 21Ab): (hypoplastic) s843Tg + MO1-phf21ab ZDB-PUB-120718-1
- foxe3 (forkhead box E3): (incomplete structure) s843Tg + MO3-foxe3 ZDB-PUB-160629-2; (morphology) s843Tg + MO3-foxe3 ZDB-PUB-160629-2
- tmem87b (transmembrane protein 87B): (vasculature hypoplastic) twu34Tg + MO1-tmem87b ZDB-PUB-140513-222
- tbx1 (T-box transcription factor 1): (decreased amount) tbx1<tm208/tm208> ZDB-PUB-001017-2; (decreased amount) AB + MO2-tbx1 ZDB-PUB-100614-24; (decreased amount) tbx1<tu285/tu285> ZDB-PUB-001017-2
- ccm2 (CCM2 scaffold protein): (constricted) WT + MO2-ccm2 ZDB-PUB-070726-6; (constricted) WT + MO3-ccm2 ZDB-PUB-070726-6
- birc5a (baculoviral IAP repeat containing 5a): (hypoplastic) la116Tg + MO1-birc5a ZDB-PUB-090330-14
- ntn4 (netrin 4): (physical object quality) y1Tg + MO1-ntn4 ZDB-PUB-120105-64; (physical object quality) y1Tg + MO2-ntn4 ZDB-PUB-120105-64
- tars1 (threonyl-tRNA synthetase 1): (vasculature dilated) tars1<cq16/cq16>; s843Tg (AB) ZDB-PUB-160320-9
- rfc5 (replication factor C (activator 1) 5): (morphology) rfc5<ck171a/ck171a>; s843Tg ZDB-PUB-241008-4
- wnt3a (wingless-type MMTV integration site family, member 3A): (morphology) WT + MO1-wnt3a ZDB-PUB-080306-16
- kmt2d (lysine methyltransferase 2D): (morphology) kmt2d<zy59/zy59>; la116Tg ZDB-PUB-190904-3; (cell population proliferation decreased occurrence) kmt2d<zy59/zy59>; la116Tg ZDB-PUB-190904-3; (angiogenesis delayed) kmt2d<zy59/zy59>; la116Tg ZDB-PUB-190904-3; 1 more
- birc5b (baculoviral IAP repeat containing 5b): (hypoplastic) la116Tg + MO1-birc5b ZDB-PUB-090330-14
- itga4 (integrin subunit alpha 4): (hemorrhagic) itga4<ko108/ko108>; ko111Tg ZDB-PUB-191005-5
- ntn1a (netrin 1a): (hypoplastic) s843Tg + MO2-ntn1a ZDB-PUB-141030-1; (morphology) s843Tg + MO2-ntn1a ZDB-PUB-141030-1; (absent) s843Tg + MO2-ntn1a ZDB-PUB-141030-1
- rfc2 (replication factor C (activator 1) 2): (morphology) rfc2<ck179a/ck179a>; s843Tg ZDB-PUB-241008-4; (decreased diameter) rfc2<ck179a/ck179a>; s843Tg ZDB-PUB-241008-4

Further genes annotated to more specific terms (9):
- nup88 (nucleoporin 88)
- tnnt2a (troponin T type 2a (cardiac))
- chd7 (chromodomain helicase DNA binding protein 7)
- klf2a (KLF transcription factor 2a)
- tcf21 (transcription factor 21)
- vegfaa (vascular endothelial growth factor Aa)
- nkx2-5 (NK2 homeobox 5)
- acvrl1 (activin A receptor like type 1)
- unc45a (unc-45 myosin chaperone A)

Identifier: ZFA:0005004
Synonyms: aortic arches; branchial aortic arches 
Parent terms: is a artery; part of pharyngeal vasculature
Child terms with annotated genes: aortic arch 1 (4); aortic arch 3 (4); aortic arch 4 (2); aortic arch 5 (6); aortic arch 6 (4)
